PMC2777340__F4
Homo sapiens, Harmonizome dataset PFOCR Pathway Figure Associations 2024

Drosophila insulin signaling pathway (Pathway Figure Optical Character Recognition, )

Study: PMC2777340
Link: https://pfocr.wikipathways.org/figures/PMC2777340__F4.html
Set type: pathway
Association: protein-pathway associations extracted from figures in published literature
Measurement: association by literature curation

Genes (8):
PTEN, SHE, RHEB, TSC2, TSC1, RICTOR, GRB2, PDK1
